Organism: Candida tropicalis MYA-3404
Source: Gene Ontology annotations
Aspect: molecular function
Evidence codes: IEA electronic annotation

Genes annotated directly (1):
- HIS5 (histidinol-phosphate transaminase): enables, IEA

GO term: L-histidinol-phosphate:2-oxoglutarate transaminase activity
Catalysis of the reaction: L-histidinol-phosphate + 2-oxoglutarate = 3-(imidazol-4-yl)-2-oxopropyl phosphate + L-glutamate.
Identifier: GO:0004400
Synonyms: histidinol-phosphate aminotransferase activity; histidinol-phosphate transaminase activity
Parent terms: is a amino acid transaminase activity
